Disease: Noonan syndrome with multiple lentigines 2
Species: Xenopus laevis
Database: Alliance of Genome Resources disease annotations
Description: A Noonan syndrome with multiple lentigines that has material basis in heterozygous mutation in the RAF1 gene on chromosome 3p25.
Identifier: DOID:0080549
Synonyms: LEOPARD syndrome 2; LPRD2
Parent terms: is a Noonan syndrome with multiple lentigines
Evidence codes: IEA electronic annotation

Associated genes (2):
- raf1.L (Raf-1 proto-oncogene, serine/threonine kinase L homeolog): implicated via orthology, IEA based on RAF1 (Hsa)
- raf1.S (Raf-1 proto-oncogene, serine/threonine kinase S homeolog): implicated via orthology, IEA based on RAF1 (Hsa)
